# lidocaine

Organism: Rattus norvegicus
Source: DrugCentral

Targets (5):
- Scn3a (sodium voltage-gated channel alpha subunit 3): pIC50 4.25; ion channel
- Scn2a (sodium voltage-gated channel alpha subunit 2): pIC50 4.25; ion channel
- Scn10a (sodium voltage-gated channel alpha subunit 10): blocker; pIC50 4; ion channel
- Scn1a (sodium voltage-gated channel alpha subunit 1): pIC50 4.25; ion channel
- Scn5a (sodium voltage-gated channel alpha subunit 5): blocker; pIC50 4.2; ion channel
